Organism: Homo sapiens
Source: Enrichr library Jensen TISSUES (part 1 of 5)
Set type: genes or proteins expressed in a tissue or cell type
Resource: http://tissues.jensenlab.org/

Genes (14487):
61E3, A-575C2, A1BG, A1CF, A2A3Q1, A2BGT6, A2M, A4D104, A4GALT, A6NFM0, A8MUH5, A8MZ04, AAAS, AACS, AADAC, AADACL4, AADAT, AAGAB, AAK1, AAMDC, AAMP, AANAT, AAR2, AARD, AARS1,
AARS2, AASDH, AASDHPPT, AASS, AATF, ABAT, ABCA1, ABCA10, ABCA12, ABCA13, ABCA2, ABCA3, ABCA5, ABCA7, ABCA9, ABCB1, ABCB10, ABCB4, ABCB5, ABCB7, ABCB8, ABCB9, ABCC1, ABCC10, ABCC11,
ABCC12, ABCC2, ABCC3, ABCC4, ABCC5, ABCC8, ABCD1, ABCD2, ABCD3, ABCD4, ABCE1, ABCF2, ABCF3, ABCG1, ABCG2, ABCG4, ABCG8, ABHD1, ABHD10, ABHD11, ABHD12, ABHD12B, ABHD13, ABHD14B, ABHD15,
ABHD17A, ABHD17B, ABHD17C, ABHD18, ABHD2, ABHD3, ABHD4, ABHD5, ABHD8, ABI1, ABI2, ABI3, ABITRAM, ABL1, ABL2, ABLIM1, ABLIM2, ABLIM3, ABR, ABRA, ABRACL, ABRAXAS1, ABRAXAS2, ABT1, ABTB1,
ABTB2, ABTB3, AC002321, AC092811, AC115618, ACAA1, ACAA2, ACACA, ACACB, ACAD10, ACAD11, ACAD8, ACAD9, ACADL, ACADM, ACADS, ACADSB, ACADVL, ACAP1, ACAP2, ACAP3, ACAT1, ACAT2, ACBD3, ACBD4,
ACBD5, ACBD6, ACCS, ACCSL, ACD, ACE, ACER1, ACER2, ACER3, ACHE, ACIN1, ACKR1, ACKR2, ACKR3, ACLY, ACMSD, ACO1, ACO2, ACOD1, ACOT1, ACOT11, ACOT13, ACOT2, ACOT6, ACOT7,
ACOT8, ACOT9, ACOX1, ACOX2, ACOX3, ACOXL, ACP1, ACP2, ACP3, ACP5, ACP6, ACP7, ACRBP, ACSBG1, ACSBG2, ACSF2, ACSF3, ACSL1, ACSL3, ACSL4, ACSL5, ACSL6, ACSM3, ACSM5, ACSS1,
ACSS2, ACSS3, ACTA1, ACTA2, ACTB, ACTBL2, ACTC1, ACTG1, ACTG2, ACTL6A, ACTL7A, ACTL8, ACTL9, ACTMAP, ACTN1, ACTN2, ACTN4, ACTR10, ACTR1A, ACTR1B, ACTR2, ACTR3, ACTR3B, ACTR3C, ACTR5,
ACTR6, ACTR8, ACVR1B, ACVR1C, ACVR2A, ACVR2B, ACVRL1, ACY1, ACYP1, ACYP2, ADA, ADA2, ADAM10, ADAM12, ADAM15, ADAM17, ADAM19, ADAM23, ADAM28, ADAM29, ADAM32, ADAM7, ADAM8, ADAM9, ADAMDEC1,
ADAMTS10, ADAMTS14, ADAMTS15, ADAMTS18, ADAMTS19, ADAMTS2, ADAMTS20, ADAMTS3, ADAMTS5, ADAMTS7, ADAMTS9, ADAMTSL1, ADAMTSL2, ADAMTSL3, ADAMTSL4, ADAMTSL5, ADAP2, ADAR, ADARB1, ADARB2, ADAT1, ADAT2, ADAT3, ADCK1, ADCK2,
ADCK5, ADCY1, ADCY10, ADCY2, ADCY3, ADCY4, ADCY5, ADCY6, ADCY7, ADCY8, ADCY9, ADCYAP1R1, ADD1, ADD2, ADD3, ADGRA3, ADGRB1, ADGRB3, ADGRD1, ADGRE1, ADGRE2, ADGRE3, ADGRE5, ADGRF1, ADGRF2P,
ADGRF5, ADGRG1, ADGRG3, ADGRG4, ADGRG5, ADGRG6, ADGRG7, ADGRL2, ADGRL3, ADH1A, ADH1B, ADH4, ADH5, ADHFE1, ADI1, ADIG, ADIPOR1, ADIPOR2, ADISSP, ADK, ADM, ADM2, ADNP, ADNP2, ADO,
ADORA2A, ADORA3, ADPGK, ADPRH, ADPRM, ADPRS, ADRA1D, ADRA2C, ADRB2, ADRM1, ADSL, ADSS2, AEBP1, AEBP2, AEN, AF131215, AFAP1, AFAP1L1, AFDN, AFF1, AFF2, AFF3, AFF4, AFG1L, AFG2A,
AFG2B, AFG3L2, AFMID, AFP, AFTPH, AGA, AGAP1, AGAP2, AGAP3, AGAP4, AGAP5, AGAP6, AGAP7P, AGBL1, AGBL2, AGBL3, AGBL4, AGBL5, AGFG1, AGFG2, AGGF1, AGK, AGL, AGMAT, AGMO,
AGO1, AGO2, AGO3, AGO4, AGPAT1, AGPAT2, AGPAT3, AGPAT4, AGPAT5, AGPS, AGR3, AGRN, AGRP, AGT, AGTPBP1, AGTRAP, AGXT2, AHCTF1, AHCY, AHCYL1, AHCYL2, AHDC1, AHI1, AHNAK, AHNAK2,
AHR, AHSA1, AHSA2P, AHSG, AHSP, AIDA, AIFM1, AIFM2, AIFM3, AIG1, AIM2, AIMP1, AIMP2, AIP, AIRE, AIRIM, AJAP1, AJM1, AJUBA, AK1, AK2, AK3, AK4, AK5, AK7,
AK8, AK9, AKAP1, AKAP10, AKAP11, AKAP12, AKAP13, AKAP17A, AKAP19, AKAP7, AKAP8, AKAP8L, AKAP9, AKIP1, AKIRIN1, AKIRIN2, AKNA, AKNAD1, AKR1A1, AKR1B1, AKR1C1, AKR1C2, AKR1C3, AKR1C8, AKR1E2,
AKR7A2, AKT1, AKT1S1, AKT2, AKT3, AKTIP, AL583828, ALAD, ALAS1, ALAS2, ALB, ALCAM, ALDH16A1, ALDH18A1, ALDH1A1, ALDH1A2, ALDH1A3, ALDH1B1, ALDH1L2, ALDH2, ALDH3A2, ALDH3B2, ALDH4A1, ALDH5A1, ALDH6A1,
ALDH7A1, ALDH8A1, ALDH9A1, ALDOA, ALDOB, ALDOC, ALG1, ALG10, ALG10B, ALG12, ALG13, ALG14, ALG1L1P, ALG2, ALG3, ALG5, ALG6, ALG8, ALG9, ALK, ALKAL1, ALKBH1, ALKBH2, ALKBH3, ALKBH4,
ALKBH5, ALKBH6, ALKBH7, ALKBH8, ALLC, ALMS1, ALOX12, ALOX15, ALOX5, ALOX5AP, ALOXE3, ALPK1, ALPK2, ALPK3, ALPL, ALS2, ALS2CL, ALX1, ALYREF, AMACR, AMBP, AMBRA1, AMD1, AMDHD1, AMDHD2,
AMELX, AMELY, AMER3, AMFR, AMIGO1, AMIGO2, AMIGO3, AMMECR1, AMMECR1L, AMN, AMN1, AMPD1, AMPD2, AMPD3, AMT, AMY1A, AMY2B, AMZ1, AMZ2, ANAPC1, ANAPC10, ANAPC11, ANAPC13, ANAPC15, ANAPC16,
ANAPC2, ANAPC4, ANAPC5, ANAPC7, ANGEL1, ANGEL2, ANGPT1, ANGPT4, ANGPTL1, ANGPTL2, ANGPTL4, ANK1, ANK3, ANKAR, ANKEF1, ANKFY1, ANKH, ANKIB1, ANKK1, ANKLE1, ANKLE2, ANKMY1, ANKMY2, ANKRA2, ANKRD1,
ANKRD10, ANKRD11, ANKRD12, ANKRD13A, ANKRD13B, ANKRD13C, ANKRD13C-DT, ANKRD13D, ANKRD16, ANKRD17, ANKRD18A, ANKRD18B, ANKRD2, ANKRD20A1, ANKRD20A2P, ANKRD20A4P, ANKRD22, ANKRD23, ANKRD24, ANKRD26, ANKRD27, ANKRD28, ANKRD30A, ANKRD30B, ANKRD31,
ANKRD33, ANKRD33B, ANKRD34A, ANKRD35, ANKRD36, ANKRD36C, ANKRD37, ANKRD39, ANKRD40, ANKRD42, ANKRD44, ANKRD49, ANKRD50, ANKRD52, ANKRD53, ANKRD54, ANKRD55, ANKRD6, ANKRD61, ANKRD7, ANKRD9, ANKS1A, ANKS1B, ANKS3, ANKS4B,
ANKS6, ANKZF1, ANLN, ANO1, ANO10, ANO2, ANO3, ANO5, ANO6, ANO7, ANO8, ANO9, ANP32A, ANP32B, ANP32E, ANPEP, ANTKMT, ANTXR2, ANXA1, ANXA10, ANXA11, ANXA2, ANXA2R, ANXA3, ANXA4,
ANXA5, ANXA6, ANXA7, ANXA9, AOAH, AOC1, AOC2, AOPEP, AP1AR, AP1B1, AP1G1, AP1G2, AP1M1, AP1S1, AP1S2, AP1S3, AP2A1, AP2A2, AP2B1, AP2M1, AP2S1, AP3B1, AP3B2, AP3D1, AP3M1,
AP3M2, AP3S1, AP4B1, AP4E1, AP4M1, AP4S1, AP5M1, AP5S1, AP5Z1, APAF1, APBA1, APBA2, APBA3, APBB1, APBB1IP, APBB2, APBB3, APC, APC2, APCDD1, APCS, APEH, APEX1, APEX2, APH1A,
APH1B, API5, APIP, APLF, APLNR, APLP2, APMAP, APOA4, APOBEC2, APOBEC3A, APOBEC3B, APOBEC3C, APOBEC3D, APOBEC3G, APOBEC3H, APOBR, APOC1, APOC2, APOD, APOE, APOH, APOL1, APOL2, APOL3, APOL4,
APOL5, APOL6, APOLD1, APOO, APOOL, APP, APPBP2, APPL1, APPL2, APRT, APTX, AQP1, AQP11, AQP3, AQP7, AQP9, AQR, ARAF, ARAP1, ARAP2, ARAP3, ARB2A, ARC, ARCN1, AREG,
AREL1, ARF1, ARF3, ARF4, ARF5, ARF6, ARFGAP1, ARFGAP2, ARFGAP3, ARFGEF1, ARFGEF2, ARFGEF3, ARFIP1, ARFIP2, ARFRP1, ARG1, ARGLU1, ARHGAP1, ARHGAP10, ARHGAP11A, ARHGAP11B, ARHGAP12, ARHGAP15, ARHGAP17, ARHGAP18,
ARHGAP19, ARHGAP20, ARHGAP21, ARHGAP22, ARHGAP23, ARHGAP24, ARHGAP25, ARHGAP26, ARHGAP29, ARHGAP30, ARHGAP31, ARHGAP32, ARHGAP33, ARHGAP35, ARHGAP36, ARHGAP4, ARHGAP40, ARHGAP42, ARHGAP45, ARHGAP5, ARHGAP6, ARHGAP9, ARHGDIA, ARHGDIB, ARHGEF1,
ARHGEF10, ARHGEF10L, ARHGEF11, ARHGEF12, ARHGEF15, ARHGEF16, ARHGEF17, ARHGEF18, ARHGEF19, ARHGEF2, ARHGEF25, ARHGEF28, ARHGEF3, ARHGEF35, ARHGEF37, ARHGEF38, ARHGEF39, ARHGEF4, ARHGEF40, ARHGEF5, ARHGEF6, ARHGEF7, ARHGEF9, ARID1A, ARID1B,
ARID2, ARID3A, ARID3B, ARID4A, ARID5A, ARID5B, ARIH1, ARIH2, ARIH2OS, ARK2C, ARK2N, ARL1, ARL10, ARL11, ARL13A, ARL13B, ARL14EP, ARL15, ARL16, ARL2, ARL2BP, ARL3, ARL4A, ARL4C, ARL4D,
ARL5A, ARL5B, ARL6, ARL6IP1, ARL6IP4, ARL6IP5, ARL6IP6, ARL8A, ARL8B, ARLN, ARMC1, ARMC10, ARMC2, ARMC3, ARMC5, ARMC6, ARMC7, ARMC8, ARMC9, ARMCX1, ARMCX3, ARMCX4, ARMCX5, ARMCX6, ARMH1,
ARMH3, ARNT, ARPC1A, ARPC2, ARPC3, ARPC4, ARPC5, ARPC5L, ARPIN, ARPP19, ARPP21, ARRB1, ARRB2, ARRDC1, ARRDC1-AS1, ARRDC2, ARRDC3, ARRDC4, ARSA, ARSB, ARSD, ARSF, ARSG, ARSJ, ARSK,
ART1, ART4, ART5, ARTN, ARV1, ARVCF, AS3MT, ASAH1, ASAP1, ASAP2, ASAP3, ASB1, ASB10, ASB11, ASB13, ASB2, ASB3, ASB5, ASB6, ASB7, ASB8, ASB9, ASCC1, ASCC2, ASCC3,
ASCL1, ASCL3, ASCL4, ASF1A, ASF1B, ASGR2, ASH1L, ASH2L, ASIC2, ASIC4, ASL, ASMTL, ASNS, ASNSD1, ASPA, ASPDH, ASPH, ASPHD2, ASPM, ASPN, ASPSCR1, ASRGL1, ASS1, ASTE1, ASTL,
ASTN2, ASXL1, ASXL2, ATAD1, ATAD2, ATAD2B, ATAD3A, ATAD3B, ATAD5, ATAT1, ATE1, ATF1, ATF2, ATF3, ATF4, ATF5, ATF6, ATF7, ATF7IP, ATF7IP2, ATG10, ATG101, ATG12, ATG13, ATG14,
ATG16L1, ATG16L2, ATG2A, ATG2B, ATG3, ATG4A, ATG4B, ATG4C, ATG4D, ATG5, ATG7, ATG9A, ATIC, ATL2, ATL3, ATM, ATMIN, ATN1, ATOH7, ATOH8, ATOSA, ATOSB, ATOX1, ATP10A, ATP10D,
ATP11A, ATP11B, ATP11C, ATP13A1, ATP13A2, ATP13A3, ATP13A4, ATP13A5, ATP1A1, ATP1A1-AS1, ATP1A3, ATP1B1, ATP1B2, ATP1B3, ATP1B4, ATP23, ATP2A1, ATP2A2, ATP2A3, ATP2B1, ATP2B2, ATP2B4, ATP2C1, ATP2C2, ATP4B,
ATP5F1A, ATP5F1B, ATP5F1C, ATP5F1D, ATP5F1E, ATP5F1EP2, ATP5IF1, ATP5MC1, ATP5MC2, ATP5MC3, ATP5ME, ATP5MF, ATP5MG, ATP5MJ, ATP5MK, ATP5PB, ATP5PD, ATP5PF, ATP5PO, ATP6AP1, ATP6AP1L, ATP6AP2, ATP6V0A1, ATP6V0A2, ATP6V0B,
ATP6V0C, ATP6V0D1, ATP6V0D2, ATP6V0E1, ATP6V0E2, ATP6V1A, ATP6V1B1, ATP6V1B2, ATP6V1C1, ATP6V1C2, ATP6V1D, ATP6V1E1, ATP6V1F, ATP6V1G1, ATP6V1H, ATP7A, ATP7B, ATP8A1, ATP8A2, ATP8B1, ATP8B2, ATP8B3, ATP8B4, ATP9A, ATP9B,
ATPAF1, ATPAF2, ATPSCKMT, ATR, ATRAID, ATRIP, ATRN, ATRNL1, ATRX, ATXN1, ATXN10, ATXN1L, ATXN2, ATXN2L, ATXN3, ATXN3L, ATXN7, ATXN7L1, ATXN7L2, ATXN7L3, AUH, AUNIP, AUP1, AURKA, AURKAIP1,
AURKB, AUTS2, AVEN, AVL9, AVPI1, AVPR2, AWAT1, AXDND1, AXIN1, AXIN2, AXL, AZGP1, AZI2, AZIN1, AZIN2, AZU1, B1B108, B2M, B3GALNT1, B3GALNT2, B3GALT1, B3GALT5, B3GAT1, B3GAT2, B3GAT3,
B3GLCT, B3GNT1, B3GNT4, B3GNT5, B3GNT7, B3GNT8, B3GNT9, B4DH84, B4DUG6, B4GALNT1, B4GALNT2, B4GALNT3, B4GALNT4, B4GALT1, B4GALT2, B4GALT3, B4GALT4, B4GALT5, B4GALT6, B4GALT7, B5MC12, B7WPI5, B8ZZ52, B8ZZ63, B8ZZR3,
B8ZZS3, B8ZZY5, B9A007, B9A019, B9D1, B9D2, BAALC, BABAM1, BACE1, BACE2, BACH1, BACH2, BAD, BAG1, BAG2, BAG3, BAG4, BAG5, BAG6, BAHCC1, BAHD1, BAIAP2, BAIAP2L1, BAIAP3, BAK1,
BAMBI, BANF1, BANK1, BAP1, BARD1, BARHL1, BARHL2, BASP1, BATF, BATF3, BAX, BAZ1A, BAZ1B, BAZ2A, BAZ2B, BBC3, BBLN, BBOF1, BBOX1, BBS1, BBS2, BBS4, BBS5, BBS7, BBS9,
BBX, BCAM, BCAN, BCAP29, BCAP31, BCAR1, BCAR3, BCAS2, BCAS3, BCAS4, BCAT1, BCAT2, BCCIP, BCDIN3D, BCHE, BCKDHA, BCKDHB, BCKDK, BCL10, BCL11A, BCL11B, BCL2, BCL2A1, BCL2L1, BCL2L11,
BCL2L12, BCL2L13, BCL2L15, BCL2L2, BCL3, BCL6, BCL7A, BCL7B, BCL7C, BCL9, BCL9L, BCLAF1, BCLAF3, BCO1, BCO2, BCOR, BCORL1, BCR, BCS1L, BDH1, BDH2, BDNF, BDP1, BEAN1, BECN1,
BEGAIN, BEND2, BEND3, BEND4, BEND5, BEND6, BEND7, BEST1, BEST4, BET1, BET1L, BEX1, BEX2, BEX3, BEX4, BFAR, BFSP1, BGN, BHLHA15, BHLHA9, BHLHE23, BHLHE40, BICC1, BICD1, BICD2,
BICDL1, BICDL2, BICRA, BICRAL, BID, BIK, BIN1, BIN2, BIN3, BIRC2, BIRC3, BIRC5, BIRC6, BIRC7, BIRC8, BIVM, BKGD, BLCAP, BLK, BLM, BLMH, BLNK, BLOC1S1, BLOC1S2, BLOC1S3,
BLOC1S4, BLOC1S6, BLTP1, BLTP2, BLTP3A, BLTP3B, BLVRA, BLVRB, BLZF1, BMAL1, BMAL2, BMERB1, BMF, BMI1, BMP1, BMP2K, BMP3, BMP4, BMP6, BMP7, BMP8A, BMP8B, BMPER, BMPR1A, BMPR1B,
BMS1, BMX, BNC2, BNIP1, BNIP2, BNIP3, BNIP3L, BNIP5, BNIPL, BOC, BOD1, BOD1L1, BOK, BOLA1, BOLA2, BOLA3, BOLL, BORA, BORCS5, BORCS6, BORCS7, BPGM, BPHL, BPI, BPIFB3,
BPIFB6, BPIFC, BPNT1, BPNT2, BPTF, BRAF, BRAP, BRAT1, BRCA1, BRCA2, BRCC3, BRD1, BRD10, BRD2, BRD3, BRD4, BRD7, BRD8, BRD9, BRDT, BRF1, BRF2, BRI3, BRI3BP, BRICD5,
BRINP2, BRINP3, BRIP1, BRIX1, BRME1, BRMS1, BRMS1L, BROX, BRPF1, BRPF3, BRWD1, BRWD3, BSCL2, BSDC1, BSG, BSN, BSPH1, BSPRY, BST1, BST2, BSX, BTAF1, BTBD1, BTBD10, BTBD16,
BTBD19, BTBD2, BTBD3, BTBD6, BTBD7, BTBD8, BTBD9, BTD, BTF3, BTF3L4, BTG1, BTG2, BTG3, BTK, BTLA, BTN2A1, BTN2A2, BTN3A1, BTN3A2, BTN3A3, BTNL3, BTNL8, BTNL9, BTRC, BUB1,
BUB1B, BUB3, BUD13, BUD23, BUD31, BYSL, BZW1, BZW2, C10orf55, C10orf62, C10orf67, C10orf71, C10orf88, C10orf90, C11orf21, C11orf24, C11ORF48, C11orf52, C11orf58, C11orf65, C11orf68, C11orf91, C11orf96, C12orf42, C12orf43,
C12orf57, C12orf60, C12orf76, C14orf119, C14orf132, C14orf180, C14orf39, C14orf93, C15orf32, C15orf40, C15orf61, C15orf62, C16orf46, C16orf54, C16orf78, C16orf86, C16orf89, C16orf96, C17orf100, C17orf58, C17orf75, C17orf78, C18ORF21, C18orf32, C18orf54,
C18orf63, C19orf12, C19orf18, C19orf25, C19orf33, C19orf38, C19orf44, C19orf47, C19orf48P, C19orf53, C1D, C1GALT1, C1GALT1C1, C1orf105, C1orf116, C1orf122, C1orf159, C1orf162, C1orf167, C1orf174, C1orf185, C1orf198, C1orf21, C1orf216, C1orf226,
C1orf35, C1orf50, C1orf52, C1orf54, C1orf56, C1orf74, C1orf87, C1QA, C1QB, C1QBP, C1QC, C1QL1, C1QL2, C1QTNF1, C1QTNF6, C1QTNF9, C1QTNF9B, C1R, C1RL, C1S, C20orf144, C20orf96, C21orf140, C21orf58, C21orf91,
C22orf15, C22orf42, C22orf46P, C2CD2, C2CD2L, C2CD3, C2CD4B, C2CD5, C2orf42, C2orf66, C2orf68, C2orf69, C2orf76, C2orf80, C3, C3AR1, C3orf18, C3orf38, C3orf62, C3orf70, C4BPA, C4BPB, C4orf17, C4orf33, C4orf36,
C4orf46, C5, C5AR1, C5AR2, C5orf15, C5orf22, C5orf24, C5orf34, C5orf58, C5orf63, C6, C6orf118, C6orf120, C6orf132, C6orf136, C6orf163, C6orf52, C6orf58, C6orf62, C6orf89, C7orf25, C8B, C8orf33, C8orf34, C8orf44,
C8orf48, C8orf58, C8orf76, C8orf82, C9, C9IZ59, C9J1J8, C9J9V8, C9JKK2, C9JYP6, C9orf163, C9orf40, C9orf43, C9orf72, C9orf78, C9orf85, CA1, CA11, CA13, CA14, CA2, CA3, CA4, CA5B, CA7,
CA8, CAAP1, CAB39, CAB39L, CABCOCO1, CABIN1, CABLES1, CABLES2, CABP1, CABP4, CABP5, CABP7, CACFD1, CACHD1, CACNA1B, CACNA1C, CACNA1E, CACNA1G, CACNA1H, CACNA1S, CACNA2D3, CACNA2D4, CACNB1, CACNB4, CACNG1,
CACNG5, CACNG7, CACTIN, CACUL1, CACYBP, CAD, CADM1, CADM2, CADM4, CAGE1, CALB2, CALCOCO1, CALCOCO2, CALCR, CALCRL, CALD1, CALHM1, CALHM2, CALHM3, CALHM4, CALHM6, CALM1, CALM2, CALM3, CALML3,
CALML4, CALML6, CALN1, CALR, CALU, CALY, CAMK1, CAMK1D, CAMK1G, CAMK2A, CAMK2D, CAMK2G, CAMK2N2, CAMK4, CAMKK1, CAMKK2, CAMKMT, CAMLG, CAMP, CAMSAP1, CAMSAP2, CAMTA1, CAMTA2, CAND1, CAND2,
CANT1, CANX, CAP1, CAPG, CAPN1, CAPN10, CAPN11, CAPN12, CAPN13, CAPN14, CAPN15, CAPN2, CAPN3, CAPN5, CAPN6, CAPN7, CAPNS1, CAPRIN1, CAPRIN2, CAPS, CAPS2, CAPZA1, CAPZA2, CAPZB, CARD10,
CARD11, CARD16, CARD19, CARD6, CARD8, CARD9, CARF, CARHSP1, CARINH, CARM1, CARMIL1, CARMIL2, CARMIL3, CARNMT1, CARNS1, CARS1, CARS2, CARTPT, CASC3, CASD1, CASK, CASP1, CASP10, CASP2, CASP3,
CASP4, CASP5, CASP6, CASP7, CASP8, CASP9, CASQ2, CASS4, CAST, CASTOR2, CASZ1, CAT, CATIP, CATSPER2, CATSPERB, CATSPERG, CATSPERQ, CATSPERT, CATSPERZ, CAVIN2, CAVIN4, CBFA2T2, CBFA2T3, CBFB, CBL,
CBLB, CBLIF, CBLL1, CBLL2, CBR1, CBR3, CBR4, CBX1, CBX2, CBX3, CBX4, CBX5, CBX6, CBX7, CBX8, CBY1, CC2D1A, CC2D1B, CCAR1, CCAR2, CCBE1, CCDC102A, CCDC102B, CCDC106, CCDC107,
CCDC110, CCDC112, CCDC116, CCDC117, CCDC12, CCDC120, CCDC122, CCDC124, CCDC125, CCDC126, CCDC127, CCDC13, CCDC134, CCDC136, CCDC137, CCDC138, CCDC14, CCDC140, CCDC141, CCDC142, CCDC144A, CCDC146, CCDC148, CCDC15, CCDC150,
CCDC152, CCDC154, CCDC157, CCDC159, CCDC160, CCDC163, CCDC167, CCDC169, CCDC170, CCDC171, CCDC172, CCDC174, CCDC175, CCDC178, CCDC18, CCDC180, CCDC182, CCDC184, CCDC185, CCDC186, CCDC190, CCDC191, CCDC198, CCDC22, CCDC25,
CCDC27, CCDC28A, CCDC28B, CCDC30, CCDC32, CCDC34, CCDC38, CCDC40, CCDC42, CCDC43, CCDC47, CCDC50, CCDC51, CCDC57, CCDC59, CCDC6, CCDC61, CCDC62, CCDC63, CCDC66, CCDC68, CCDC69, CCDC7, CCDC70, CCDC71,
CCDC73, CCDC77, CCDC78, CCDC8, CCDC81, CCDC82, CCDC83, CCDC85A, CCDC85B, CCDC86, CCDC87, CCDC88A, CCDC88B, CCDC88C, CCDC89, CCDC9, CCDC90B, CCDC91, CCDC92, CCDC93, CCDC97, CCDC9B, CCER1, CCIN, CCKAR,
CCKBR, CCL14, CCL17, CCL18, CCL2, CCL20, CCL21, CCL23, CCL28, CCL3, CCL3L1, CCL4, CCL4L1, CCL5, CCL7, CCM2, CCN1, CCN2, CCN4, CCNA2, CCNB1, CCNB1IP1, CCNB2, CCNC, CCND1,
CCND2, CCND3, CCNDBP1, CCNE1, CCNE2, CCNF, CCNG1, CCNG2, CCNH, CCNI, CCNI2, CCNJ, CCNK, CCNL1, CCNL2, CCNP, CCNQ, CCNT1, CCNT2, CCNY, CCNYL1, CCP110, CCR1, CCR10, CCR2,
CCR3, CCR4, CCR6, CCR7, CCR9, CCRL2, CCS, CCSAP, CCSER1, CCSER2, CCT2, CCT3, CCT4, CCT5, CCT6A, CCT6B, CCT7, CCT8, CCT8L2, CCZ1B, CD101, CD109, CD14, CD151, CD160,
CD163, CD163L1, CD164, CD177, CD180, CD19, CD1A, CD1D, CD1E, CD2, CD207, CD209, CD22, CD226, CD244, CD247, CD27, CD274, CD276, CD28, CD2AP, CD2BP2, CD300A, CD300C, CD300E,
CD300LB, CD300LD, CD300LF, CD300LG, CD302, CD320, CD33, CD34, CD36, CD37, CD38, CD3D, CD3E, CD3G, CD4, CD40, CD40LG, CD44, CD46, CD47, CD48, CD5, CD52, CD53, CD55,
CD58, CD59, CD5L, CD6, CD63, CD68, CD69, CD7, CD72, CD74, CD79A, CD79B, CD80, CD81, CD82, CD83, CD84, CD86, CD8A, CD8B, CD9, CD93, CD96, CD99, CD99L2,
CDA, CDADC1, CDAN1, CDC123, CDC14A, CDC14B, CDC16, CDC20, CDC20B, CDC23, CDC25A, CDC25B, CDC25C, CDC26, CDC27, CDC34, CDC37, CDC37L1, CDC40, CDC42, CDC42BPA, CDC42BPG, CDC42EP1, CDC42EP2, CDC42EP3,
CDC42EP4, CDC42SE1, CDC42SE2, CDC45, CDC50A, CDC5L, CDC6, CDC7, CDC73, CDCA2, CDCA3, CDCA4, CDCA5, CDCA7, CDCA7L, CDCA8, CDCP1, CDH1, CDH11, CDH13, CDH16, CDH2, CDH22, CDH23, CDH3,
CDH5, CDH6, CDH7, CDH9, CDHR1, CDHR3, CDHR4, CDIN1, CDIP1, CDIPT, CDK1, CDK10, CDK11A, CDK12, CDK13, CDK14, CDK16, CDK17, CDK18, CDK19, CDK2, CDK20, CDK2AP1, CDK2AP2, CDK4,
CDK5, CDK5R1, CDK5RAP1, CDK5RAP2, CDK5RAP3, CDK6, CDK7, CDK8, CDK9, CDKAL1, CDKL1, CDKL2, CDKL3, CDKL5, CDKN1A, CDKN1B, CDKN1C, CDKN2A, CDKN2AIP, CDKN2B, CDKN2C, CDKN2D, CDKN3, CDON, CDPF1,
CDR2, CDR2L, CDRT15, CDRT4, CDS2, CDT1, CDV3, CDYL, CDYL2, CEACAM1, CEACAM19, CEACAM21, CEACAM3, CEACAM4, CEACAM5, CEACAM6, CEACAM8, CEBPB, CEBPD, CEBPE, CEBPG, CEBPZ, CEBPZOS, CELF1, CELF2,
CELF3, CELF4, CELF6, CELSR2, CEMIP2, CEMP1, CENATAC, CENPA, CENPB, CENPBD1P, CENPC, CENPE, CENPF, CENPH, CENPI, CENPK, CENPL, CENPM, CENPN, CENPO, CENPP, CENPQ, CENPS-CORT, CENPT, CENPU,
CENPV, CENPW, CEP104, CEP112, CEP120, CEP126, CEP128, CEP131, CEP135, CEP15, CEP152, CEP162, CEP164, CEP170, CEP19, CEP192, CEP20, CEP250, CEP290, CEP295, CEP350, CEP41, CEP43, CEP44, CEP55,
CEP57, CEP57L1, CEP63, CEP68, CEP70, CEP72, CEP76, CEP78, CEP83, CEP85, CEP85L, CEP89, CEP97, CEPT1, CERCAM, CERK, CERKL, CERS2, CERS3, CERS4, CERS5, CERS6, CERT1, CES1, CES2,
CES3, CES4A, CES5A, CETN1, CETN2, CETN3, CETP, CFAP107, CFAP119, CFAP144, CFAP144P1, CFAP157, CFAP161, CFAP20, CFAP210, CFAP221, CFAP251, CFAP263, CFAP298, CFAP299, CFAP300, CFAP36, CFAP410, CFAP418, CFAP43,
CFAP44, CFAP45, CFAP52, CFAP53, CFAP54, CFAP58, CFAP61, CFAP68, CFAP70, CFAP77, CFAP90, CFAP92, CFAP95, CFAP96, CFAP97, CFAP97D1, CFB, CFD, CFDP1, CFH, CFHR1, CFHR5, CFI, CFL1, CFL2,
CFLAR, CFP, CGAS, CGGBP1, CGN, CGNL1, CGREF1, CGRRF1, CH25H, CHAC1, CHAC2, CHADL, CHAF1A, CHAF1B, CHAMP1, CHCHD1, CHCHD2, CHCHD3, CHCHD4, CHCHD5, CHCHD6, CHCHD7, CHCT1, CHD1, CHD1L,
CHD2, CHD3, CHD4, CHD5, CHD6, CHD7, CHD8, CHD9, CHDH, CHEK1, CHEK2, CHERP, CHFR, CHGB, CHI3L1, CHI3L2, CHIC1, CHIC2, CHID1, CHIT1, CHKA, CHL1, CHLSN, CHM, CHML,
CHMP1A, CHMP2A, CHMP2B, CHMP3, CHMP4A, CHMP4B, CHMP5, CHMP6, CHMP7, CHN2, CHODL, CHORDC1, CHP1, CHP2, CHPF, CHPF2, CHPT1, CHRAC1, CHRDL1, CHRDL2, CHRFAM7A, CHRM2, CHRM3, CHRM4, CHRM5,
CHRNA4, CHRNA5, CHRNA7, CHRNB1, CHRNB2, CHRNB3, CHST10, CHST11, CHST12, CHST14, CHST15, CHST2, CHST7, CHST8, CHST9, CHSY1, CHTF18, CHTF8, CHTOP, CHUK, CHURC1-FNTB, CIAO1, CIAO2A, CIAO2B, CIAO3,
CIAPIN1, CIB1, CIB3, CIB4, CIBAR1, CIC, CIDEB, CIDEC, CIITA, CILK1, CILP, CILP2, CIMAP1A, CIMAP1B, CIMAP1C, CIMAP2, CIMAP3, CIMIP2A, CIMIP2B, CIMIP2C, CIMIP6, CINP, CIP2A, CIPC, CIRBP,
CIROZ, CIRSR, CISD1, CISD2, CISD3, CISH, CIT, CITED2, CITED4, CIZ1, CKAP2, CKAP2L, CKAP4, CKAP5, CKB, CKLF, CKS1B, CKS2, CLASP1, CLASP2, CLASRP, CLC, CLCA4, CLCC1, CLCF1,
CLCN2, CLCN3, CLCN4, CLCN5, CLCN6, CLCN7, CLCNKA, CLCNKB, CLDN10, CLDN12, CLDN15, CLDN18, CLDN3, CLDN4, CLDN5, CLDN6, CLDN7, CLDN9, CLDND1, CLDND2, CLEC10A, CLEC11A, CLEC12A, CLEC16A, CLEC18C,
CLEC1A, CLEC1B, CLEC2B, CLEC2D, CLEC3B, CLEC4A, CLEC4C, CLEC4D, CLEC4E, CLEC4F, CLEC7A, CLHC1, CLIC1, CLIC2, CLIC3, CLIC4, CLINT1, CLIP1, CLIP2, CLIP3, CLIP4, CLK1, CLK2, CLK3, CLK4,
CLMB, CLMN, CLN3, CLN5, CLN6, CLN8, CLNK, CLNS1A, CLOCK, CLP1, CLPB, CLPP, CLPSL2, CLPTM1, CLPTM1L, CLPX, CLRN1, CLRN2, CLRN3, CLSPN, CLSTN1, CLSTN3, CLTA, CLTB, CLTC,
CLTCL1, CLTRN, CLU, CLUH, CLUL1, CLVS2, CLXN, CLYBL, CMA1, CMAS, CMBL, CMC1, CMC2, CMC4, CMIP, CMKLR2, CMPK1, CMPK2, CMSS1, CMTM1, CMTM2, CMTM3, CMTM4, CMTM5, CMTM6,
CMTM7, CMTR1, CMTR2, CMYA5, CNBD1, CNBD2, CNBP, CNDP1, CNDP2, CNEP1R1, CNGB3, CNIH1, CNIH2, CNIH3, CNIH4, CNKSR1, CNKSR2, CNN1, CNN2, CNN3, CNNM1, CNNM2, CNNM3, CNNM4, CNOT1,
CNOT10, CNOT11, CNOT12, CNOT2, CNOT3, CNOT4, CNOT6, CNOT6L, CNOT7, CNOT8, CNOT9, CNP, CNPPD1, CNPY1, CNPY2, CNPY3, CNPY4, CNR1, CNR2, CNRIP1, CNST, CNTD1, CNTF, CNTLN, CNTN2,
CNTN3, CNTN4, CNTN5, CNTNAP1, CNTNAP2, CNTNAP3, CNTNAP3B, CNTNAP4, CNTRL, CNTROB, COA1, COA3, COA4, COA5, COA6, COA7, COASY, COBL, COBLL1, COCH, COG1, COG2, COG3, COG4, COG5,
COG6, COG7, COG8, COIL, COL10A1, COL11A1, COL11A2, COL15A1, COL16A1, COL17A1, COL18A1, COL1A1, COL1A2, COL20A1, COL21A1, COL23A1, COL24A1, COL25A1, COL27A1, COL28A1, COL3A1, COL4A2, COL5A3, COL6A1, COL6A2,
COL6A3, COL6A6, COL8A1, COL8A2, COL9A2, COL9A3, COLCA1, COLEC10, COLEC11, COLGALT1, COLGALT2, COMMD1, COMMD10, COMMD2, COMMD3, COMMD4, COMMD5, COMMD6, COMMD7, COMMD8, COMMD9, COMP, COMT, COMTD1, COP1,
COPA, COPB1, COPB2, COPE, COPG1, COPG2, COPRS, COPS2, COPS3, COPS4, COPS5, COPS6, COPS7A, COPS7B, COPS8, COPS9, COPZ1, COPZ2, COQ10A, COQ10B, COQ2, COQ3, COQ4, COQ5, COQ6,
COQ7, COQ8A, COQ8B, COQ9, CORO1A, CORO1B, CORO1C, CORO2A, CORO2B, CORO6, CORO7-PAM16, COTL1, COX10, COX11, COX14, COX15, COX16, COX17, COX18, COX20, COX4I1, COX5A, COX5B, COX6A1, COX6A1P2,
COX6B1, COX6C, COX7A2, COX7A2L, COX7B, COX7C, COX8A, COX8C, COXFA4, COXFA4L3, CP, CPA3, CPA4, CPAMD8, CPAP, CPB1, CPB2, CPD, CPE, CPEB1, CPEB2, CPEB4, CPED1, CPLANE1, CPLANE2,
CPM, CPN2, CPNE2, CPNE3, CPNE5, CPNE7, CPNE8, CPOX, CPPED1, CPQ, CPSF1, CPSF2, CPSF3, CPSF4, CPSF4L, CPSF6, CPSF7, CPT1A, CPT1B, CPT2, CPTP, CPVL, CPXCR1, CPXM1, CR1,
CR1L, CR2, CRABP1, CRABP2, CRACD, CRACDL, CRACR2A, CRACR2B, CRADD, CRAMP1, CRAT, CRB2, CRB3, CRBN, CRCP, CREB1, CREB3, CREB3L1, CREB3L2, CREB3L3, CREB3L4, CREB5, CREBBP, CREBL2, CREBRF,
CREBZF, CREG1, CRELD1, CRELD2, CREM, CRH, CRHBP, CRHR2, CRIM1, CRIP1, CRIP3, CRIPAK, CRIPT, CRISP1, CRISP2, CRISP3, CRISPLD1, CRISPLD2, CRK, CRKL, CRLF1, CRLF3, CRLS1, CRMP1, CRNKL1,
CROCC, CROT, CRP, CRTAC1, CRTAM, CRTAP, CRTC1, CRTC2, CRTC3, CRX, CRY1, CRY2, CRYAB, CRYBA2, CRYBB3, CRYBG1, CRYBG2, CRYBG3, CRYGD, CRYGS, CRYL1, CRYZ, CRYZL1, CS, CSAD,
CSDC2, CSDE1, CSE1L, CSF1, CSF1R, CSF2RA, CSF2RB, CSF3, CSF3R, CSGALNACT1, CSGALNACT2, CSK, CSKMT, CSMD2, CSMD3, CSN2, CSNK1A1, CSNK1D, CSNK1E, CSNK1G1, CSNK1G2, CSNK1G3, CSNK2A1, CSNK2A2, CSNK2B,
CSPG4, CSPP1, CSRNP1, CSRNP2, CSRNP3, CSRP1, CSRP2, CST11, CST3, CST7, CST8, CST9, CSTA, CSTB, CSTF1, CSTF2, CSTF2T, CSTF3, CSTPP1, CT45A1, CT45A2, CT45A5, CT47A12, CT47A2, CT47B1,
CT62, CT83, CTAGE1, CTAGE4, CTAGE8, CTBP1, CTBP2, CTBS, CTC1, CTCF, CTDNEP1, CTDP1, CTDSP1, CTDSP2, CTDSPL, CTDSPL2, CTF1, CTH, CTIF, CTLA4, CTNNA1, CTNNA2, CTNNA3, CTNNAL1, CTNNB1

Gene set: Bone_marrow
